Therapeutic Target Database, successful target

Drugs by highest clinical status
Approved: Glutethimide (inducer)
Phase 1: ISOQUINE (inhibitor)
Investigative: 2-Hexyloxy-5-imidazol-1-yl-pyridine (inhibitor); SB-210313 (inhibitor); 4-(3-Pent-1-ynyl-benzyl)-1H-imidazole (inhibitor); GNF-PF-5411 (inhibitor); (5-(pyridin-3-yl)furan-2-yl)methanamine (inhibitor); (2-hydroxy-3-phenoxypropyl)(propan-2-yl)amine (inhibitor); 4-(3-Phenylethynyl-benzyl)-1H-imidazole (inhibitor); GNF-PF-4292 (inhibitor); GBR-12289 (inhibitor); Desethyl isoquine (inhibitor); Go-Y022 (inhibitor); 1,5-bis(4-hydroxyphenyl)penta-1,4-dien-3-one (inhibitor); BS 7840 (inhibitor); Bis-(5-pyridin-3-yl-thiophen-2-ylmethyl)-amine (inhibitor); Prodipine (inhibitor); 4-methylaminomethyl-7-methoxycoumarin (inhibitor); Kaempferol-3-O-methyl ether (inhibitor); BS 7581 (inhibitor); GBR 12530 (inhibitor); (5-phenylfuran-2-yl)methanamine (inhibitor); GNF-PF-2094 (inhibitor); BS 9106 (inhibitor); 4-[2-(4-Imidazol-1-yl-phenoxy)-ethyl]-morpholine (inhibitor); DIHYDROCUBEBIN (inhibitor); Methyl-(5-pyridin-3-yl-thiophen-2-yl)-amine (inhibitor); 3-[3-(4-Imidazol-1-yl-phenoxy)-propyl]-pyridine (inhibitor); 3-(6-Methoxynaphthalen-2-yl)pyridin-4-amine (inhibitor); 4-[3-(4-Imidazol-1-yl-phenoxy)-propyl]-pyridine (inhibitor); BMS-694153 (inhibitor); 1H-1,2,3-benzotriazol-1-amine (inhibitor); 1-(4-Butoxy-phenyl)-1H-imidazole (inhibitor); 2-(4-Imidazol-1-yl-phenoxymethyl)-pyridine (inhibitor); GB-12819 (inhibitor); 1-(3,4-DICHLOROPHENYL)-6-(METHOXYMETHYL)-3-AZABICYCLO[4.1.0]HEPTANE (ENANTIOMERIC MIX) (inhibitor); 1-(METHOXYMETHYL)-6-(NAPHTHALEN-2-YL)-3-AZABICYCLO[4.1.0]HEPTANE (ENANTIOMERIC MIX) (inhibitor); 6-(3,4-DICHLOROPHENYL)-1-[1-(METHYLOXY)-3-BUTEN-1-YL]-3-AZABICYCLO[4.1.0]HEPTANE (DIASTEREOMERIC MIX) (inhibitor); 2-[3-(4-Imidazol-1-yl-phenoxy)-propyl]-pyridine (inhibitor); (5-pyridin-3-yl-furan-2-yl)methanethiol (inhibitor); 4-[5-(3-Hydroxyphenyl)-3-thienyl]-2-methylphenol (inhibitor); 2-Fluoro-4-[5-(3-hydroxyphenyl)-2-thienyl]phenol (inhibitor); 4-[5-(3-Hydroxyphenyl)-2-thienyl)-2-methyl]phenol (inhibitor); 2-(2-(4-tert-Butylphenylthio)ethyl)-1H-imidazole (inhibitor); ICI-199441 (inhibitor); ML-3163 (inhibitor); 4-(Spiro[chromene-2,4'-piperidine]-4-yl)benzamide (inhibitor)

Function: It is involved in the metabolism of drugs such as antiarrhythmics, adrenoceptor antagonists, and tricyclic antidepressants. Responsible for the metabolism of many drugs and environmental chemicals that it oxidizes.
EC number: EC 1.14.14.-
Class: Paired donor oxygen oxidoreductase
Synonyms: P450-DB1; Cytochrome P450-DB1; Cytochrome P450 2D6; CYPIID6; CYP2DL1
Gene: CYP2D6
Target: Debrisoquine 4-hydroxylase (CYP2D6)
